# BoneMarrow_Croonquist03_50genes_NrasIL6

Organism: Homo sapiens
Source: GeneSigDB
Tissue: Bone Marrow
Study organism: Human
Platform: affy_HG-U95Av2
Source paper: PMID 12791645, Table31

Table 3.Top 50 of 130 most differentially expressed genes in a comparison of N-ras-activating mutation and IL-6 response

Genes (49):
- CYBB (cytochrome b-245 beta chain)
- NCF2 (neutrophil cytosolic factor 2)
- TRAIP (TRAF interacting protein)
- FOXM1 (forkhead box M1)
- MKI67 (marker of proliferation Ki-67)
- DUSP6 (dual specificity phosphatase 6)
- CDC25C (cell division cycle 25C)
- WEE1 (WEE1 G2 checkpoint kinase)
- CCL3 (C-C motif chemokine ligand 3)
- SASH3 (SAM and SH3 domain containing 3)
- NRAS (NRAS proto-oncogene, GTPase)
- IGHM (immunoglobulin heavy constant mu)
- SBNO2 (strawberry notch homolog 2)
- OSBPL1A (oxysterol binding protein like 1A)
- MSR1 (macrophage scavenger receptor 1)
- CENPA (centromere protein A)
- PTP4A3 (protein tyrosine phosphatase 4A3)
- FCER2 (Fc epsilon receptor II)
- CD86 (CD86 molecule)
- CDKN3 (cyclin dependent kinase inhibitor 3)
- CEACAM1 (CEA cell adhesion molecule 1)
- JCHAIN (joining chain of multimeric IgA and IgM)
- CDC20 (cell division cycle 20)
- LY86 (lymphocyte antigen 86)
- CCL4 (C-C motif chemokine ligand 4)
- BUB1B (BUB1 mitotic checkpoint serine/threonine kinase B)
- OIP5 (Opa interacting protein 5)
- KIF2C (kinesin family member 2C)
- CX3CR1 (C-X3-C motif chemokine receptor 1)
- IFIT1 (interferon induced protein with tetratricopeptide repeats 1)
- CD48 (CD48 molecule)
- UBE2C (ubiquitin conjugating enzyme E2 C)
- LGALS1 (galectin 1)
- EXO1 (exonuclease 1)
- MCM3 (minichromosome maintenance complex component 3)
- CCL5 (C-C motif chemokine ligand 5)
- COPE (coat protein complex I subunit epsilon)
- CCNB1 (cyclin B1)
- SPC25 (SPC25 component of NDC80 kinetochore complex)
- CDC6 (cell division cycle 6)
- MYBL2 (MYB proto-oncogene like 2)
- RNASE6 (ribonuclease A family member 6)
- CCNB2 (cyclin B2)
- KIF22 (kinesin family member 22)
- SV2B (synaptic vesicle glycoprotein 2B)
- GALE (UDP-galactose-4-epimerase)
- SCGB2A2 (secretoglobin family 2A member 2)
- POLD1 (DNA polymerase delta 1, catalytic subunit)
- CDK1 (cyclin dependent kinase 1)
